cell-cell adhesion via plasma-membrane adhesion molecules
Homo sapiens, miEAA, miRPathDB GO Biological process mature

microRNAs (4):
- hsa-miR-145-5p
- hsa-miR-181a-5p
- hsa-miR-199a-5p
- hsa-miR-221-3p
